GMP catabolic process
Homo sapiens, Gene Ontology annotations

The chemical reactions and pathways resulting in the breakdown of GMP, guanosine monophosphate.

Identifier: GO:0046038
Synonyms: GMP breakdown; GMP catabolism; GMP degradation
Parent terms: is a purine ribonucleotide catabolic process; is a purine ribonucleoside monophosphate catabolic process; is a GMP metabolic process
Aspect: biological process
Evidence codes: IDA direct assay; IEA electronic annotation; ISS sequence or structural similarity

Genes annotated directly (6):
- NT5C (5', 3'-nucleotidase, cytosolic): involved in, ISS; IEA
- XDH (xanthine dehydrogenase): involved in, IEA
- GDA (guanine deaminase): involved in, IEA
- NT5C2 (5'-nucleotidase, cytosolic II): involved in, IEA
- HPRT1 (hypoxanthine phosphoribosyltransferase 1): involved in, IDA PMID:19527031
- NT5M (5',3'-nucleotidase, mitochondrial): involved in, IDA PMID:16004879

Shown not to apply (1):
- PRTFDC1 (phosphoribosyl transferase domain containing 1): involved in, IDA PMID:21054786
